Set: cdk2
Species: Homo sapiens
Database: Harmonizome dataset Phosphosite Textmining Biological Term Annotations
Description: cyclin-dependent kinase 2. This gene encodes a member of a family of serine/threonine protein kinases that participate in cell cycle regulation. The encoded protein is the catalytic subunit of the cyclin-dependent protein kinase complex, which regulates progression through the cell cycle. Activity of this protein is especially critical during the G1 to S phase transition. This protein associates with and regulated by other subunits of the complex including cyclin A or E, CDK inhibitor p21Cip1 (CDKN1A), and p27Kip1 (CDKN1B). Alternative splicing results in multiple transcript variants. [provided by RefSeq, Mar 2014] (NCBI Entrez Gene Database, 1017)
Set type: biological term
Association: protein-biological term associations by occurrence of biological term in abstracts of publications describing phosphosite on protein
Measurement: association by text-mining

Genes (109):
- ACACA (acetyl-CoA carboxylase alpha)
- AKT1 (AKT serine/threonine kinase 1)
- APC (APC regulator of Wnt signaling pathway)
- ARID4A (AT-rich interaction domain 4A)
- ATM (ATM serine/threonine kinase)
- ATR (ATR checkpoint kinase)
- ATRIP (ATR interacting protein)
- BAG6 (BAG cochaperone 6)
- BARD1 (BRCA1 associated RING domain 1)
- BRCA1 (BRCA1 DNA repair associated)
- CABLES1 (Cdk5 and Abl enzyme substrate 1)
- CCNA2 (cyclin A2)
- CCND1 (cyclin D1)
- CCNE1 (cyclin E1)
- CCNE2 (cyclin E2)
- CCNH (cyclin H)
- CDC25A (cell division cycle 25A)
- CDC25B (cell division cycle 25B)
- CDC25C (cell division cycle 25C)
- CDC5L (cell division cycle 5 like)
- CDC6 (cell division cycle 6)
- CDK1 (cyclin dependent kinase 1)
- CDK2 (cyclin dependent kinase 2)
- CDK2AP1 (cyclin dependent kinase 2 associated protein 1)
- CDK3 (cyclin dependent kinase 3)
- CDK4 (cyclin dependent kinase 4)
- CDK5 (cyclin dependent kinase 5)
- CDK6 (cyclin dependent kinase 6)
- CDK7 (cyclin dependent kinase 7)
- CDKN1A (cyclin dependent kinase inhibitor 1A)
- CDKN1B (cyclin dependent kinase inhibitor 1B)
- CDKN1C (cyclin dependent kinase inhibitor 1C)
- CDKN2D (cyclin dependent kinase inhibitor 2D)
- CDT1 (chromatin licensing and DNA replication factor 1)
- CEBPA (CCAAT enhancer binding protein alpha)
- CEBPB (CCAAT enhancer binding protein beta)
- CHEK1 (checkpoint kinase 1)
- CHEK2 (checkpoint kinase 2)
- CILK1 (ciliogenesis associated kinase 1)
- CROCC (ciliary rootlet coiled-coil, rootletin)
- CTNNB1 (catenin beta 1)
- CUX1 (cut like homeobox 1)
- DAB1 (DAB adaptor protein 1)
- DCLRE1C (DNA cross-link repair 1C)
- DLG1 (discs large MAGUK scaffold protein 1)
- EEF2 (eukaryotic translation elongation factor 2)
- ELF4 (E74 like ETS transcription factor 4)
- EZH2 (enhancer of zeste 2 polycomb repressive complex 2 subunit)
- FADD (Fas associated via death domain)
- FOXK2 (forkhead box K2)
- FOXM1 (forkhead box M1)
- FOXO1 (forkhead box O1)
- FOXP3 (forkhead box P3)
- GSK3B (glycogen synthase kinase 3 beta)
- H2AX (H2A.X variant histone)
- H3-3A (H3.3 histone A)
- H3C1 (H3 clustered histone 1)
- ID2 (inhibitor of DNA binding 2)
- ID3 (inhibitor of DNA binding 3)
- JUN (Jun proto-oncogene, AP-1 transcription factor subunit)
- KIF11 (kinesin family member 11)
- LIG3 (DNA ligase 3)
- MAPK1 (mitogen-activated protein kinase 1)
- MAPK3 (mitogen-activated protein kinase 3)
- MAPK8 (mitogen-activated protein kinase 8)
- MCL1 (MCL1 apoptosis regulator, BCL2 family member)
- MCM2 (minichromosome maintenance complex component 2)
- MCM3 (minichromosome maintenance complex component 3)
- MCM4 (minichromosome maintenance complex component 4)
- MCM7 (minichromosome maintenance complex component 7)
- MDM2 (MDM2 proto-oncogene)
- MNAT1 (MNAT1 component of CDK activating kinase)
- MOS (MOS proto-oncogene, serine/threonine kinase)
- MYBL2 (MYB proto-oncogene like 2)
- MYOD1 (myogenic differentiation 1)
- NBN (nibrin)
- NPAT (nuclear protein, coactivator of histone transcription)
- NPM1 (nucleophosmin 1)
- NR1I2 (nuclear receptor subfamily 1 group I member 2)
- NR3C1 (nuclear receptor subfamily 3 group C member 1)
- PGR (progesterone receptor)
- POLL (DNA polymerase lambda)
- POLR2A (RNA polymerase II subunit A)
- PRKAA1 (protein kinase AMP-activated catalytic subunit alpha 1)
- PTPN6 (protein tyrosine phosphatase non-receptor type 6)
- RB1 (RB transcriptional corepressor 1)
- RBL1 (RB transcriptional corepressor like 1)
- RBL2 (RB transcriptional corepressor like 2)
- RELA (RELA proto-oncogene, NF-kB subunit)
- RPS6 (ribosomal protein S6)
- RRM2 (ribonucleotide reductase regulatory subunit M2)
- RTN4 (reticulon 4)
- RUNX1 (RUNX family transcription factor 1)
- SKP2 (S-phase kinase associated protein 2)
- SMAD3 (SMAD family member 3)
- SP1 (Sp1 transcription factor)
- SRC (SRC proto-oncogene, non-receptor tyrosine kinase)
- STMN1 (stathmin 1)
- STT3A (STT3 oligosaccharyltransferase complex catalytic subunit A)
- TFCP2 (transcription factor CP2)
- TK1 (thymidine kinase 1)
- TP53 (tumor protein p53)
- TP63 (tumor protein p63)
- TTK (TTK protein kinase)
- UBE2A (ubiquitin conjugating enzyme E2 A)
- UHRF1 (ubiquitin like with PHD and ring finger domains 1)
- USP37 (ubiquitin specific peptidase 37)
- VIM (vimentin)
- ZBTB16 (zinc finger and BTB domain containing 16)
